Organism: Homo sapiens
Source: ChEA3 tissue library, lung
Content: genes co-expressed with the factor in samples of this tissue

Co-expressed genes (300):
DACT3 WDR31 GTF2IRD2 ANKRD30B TSPAN10 DDX25 E2F3P2 C3orf70 MARCKSL1P2 SLC28A2 TMEM120B ST8SIA1 ZNF90P3 ZNF781 OR51E2 S1PR3 GPR137C ARGFXP1 DDX19A LASP1NB ARGFX ADGRD2 PCDHGB8P H4C1 TTI2
PTCH2 SPIB MRPS17P1 TUBD1 EFCAB12 DBP ZNF835 PLCD4 FKRP PSPN H3P4 CTD-2369P2.10 HLCS CHAF1B ZFR2 ICA1L OSBPL10 NUGGC SHF MAPK12 ZNF556 SIAE KY AZU1 AMT
AC098614.2 OR7D2 LGR6 NPHP1 ZNF3 H2BC3 ZNF638 MIGA1 H4C9 SLC24A4 H4C11 H3C12 H4C2 SLC1A6 SEC22A C5orf63 RP11-566K19.12 CCL16 PGPEP1 TCF23 RTCA PLEKHJ1 ZNF277 ISCA1 H2AC12
ZNF8 ZSCAN5A SERAC1 KIN DAND5 NPAP1P3 DNAL1 ATP5PD GNPTAB HEMK1 CCDC24 CTC1 VTI1A PEX26 OAZ3 AC002314.4 FBXO48 ZSWIM1 AP1M1 VPS50 YIPF4 KIAA0586 ZNF623 PGBD4 VENTX
EHMT1 DAGLB H2AC7 MAPK9 SLC25A45 C5AR2 FEM1A H4C13 ZNF674 XYLT2 NOX5 AL354828.1 H3C13 CNR2 TMEM266 U91328.2 ANKRD13D ODAPH ZNF382 RP11-354K4.1 ZNF844 GGA1 ANKS4B ZNF321P H3C15
H3C14 TCEANC2 KCNMB4 ZNF383 TMEM130 YEATS2 TCF7L1 RP11-570L14.1 CACNG8 ZNF284 GREB1 SLC29A4 TRUB2 TAF8 PLA2G4D PCDHGB6 RP11-229P13.2 RPL7L1 BLTP3A CATSPERG KIF6 H2AC4 CDC5L PKD1L2 AKIP1
NLRP8 GPALPP1 NKAP ANKRD62 NT5DC3 UAP1L1 MTHFD2P1 POMZP3 ZNF527 MICA RIMBP3 ARSG H2BC11 SYAP1 MYH7B ZNF70 ZNF333 CELF4 INTS10 SUZ12P1 SLC15A1 PRMT7 CPT2 CPEB1 RPLP0P2
ZNF891 DPF2 ZBTB8B SCLY NEK4 SPAG7 C20orf144 MROH8 TRIM72 SGO1 BRIX1 ZNF66 GPATCH2 RP11-473P24.2 SATB2 H4C6 ZNF667 HES7 EFCAB11 GPR35 SCAND2P UQCRHL ZNF268 RDH13 CTC-281F24.3
BPNT1 ZBTB25 BRF1 FGF18 PPIL6 DPP9 PRKN H2AC15 H4C14 NANOG SLC16A10 AC111200.2 SKP2 ZNF578 NMNAT1 ZNF557 GTF3C5 NGRN ZGLP1 OPRK1 CEP43 GCM1 HAUS5 NDRG3 CNGB1
HINT3 BAG4 H2BC10 H3C3 ZNF200 GPLD1 DPP6 AACS GSTO2 HAMP AP3B2 SCUBE1 TVP23C ATP6V0A2 NPFFR1 MARVELD3 CYP1A2 SLC51A GEMIN6 ZNF7 ZNF347 SCAMP4 RASGRP3 RP11-358N4.3 WDFY2
TMEM107 SLC27A1 H4C15 ANKS1B MMS22L NDUFS7 EPHA3 ATP7A ZNF850 ZNF329 ING1 XKR5 ALG14 CDK19 ASB18 SFXN5 H2BC2P CYB561A3 CFAP97D1 ZNF587 GABPB2 A1BG RNFT2 ZNF793 PTGIR
ACSF2 ZNF483 FAM76A HINFP ACSF3 RPS3AP46 LYRM7 CLDN16 AP000721.4 XPNPEP3 ARIH1 KCNMB1 GOLGA2P9 DRC8 GPR4 RP11-497H16.5 PRKACG IREB2 ORAI2 SALL4P1 USE1 TRIM73 PCDHGA6 ZNF624 PINLYP

Transcription factor: ZNF500 (zinc finger protein 500)
